Transcription factor: DLX4 (distal-less homeobox 4)
Species: Homo sapiens
Database: TFLink, small- and large-scale evidence

Targets (769):
EMC3, CACTIN, PSMB3, NUP205, HBP1, CCDC77, GPI, H1-2, PFKM, H2AC12, TMEM94, SMG8, PTCD1, SDCCAG8, CNOT1, SUN1, RUFY3, RPS9, DPAGT1, MED19, ALG1, NR1H3, NME7, PPOX, ATP5MF,
NUP42, ACAD9, TRMT10C, PSME3, PPP1R11, CDH17, STX19, COG5, MRPL49, FERRY3, PANK3, FNDC3A, CHCHD2, ZNF79, PDE4D, TEX14, EDEM2, H4C1, AAAS, SENP1, RHOC, SEC22B, RBM8A, CETN3, MRPL48,
HINT3, PCM1, ZNF169, MFAP1, MTRF1, TMF1, TMEM248, SNRPD2, PCNP, SELENOI, HEG1, SNRPB, KNL1, NOP10, GBA1, ACAD11, AARS2, NHP2, MTMR9, PDE12, GTF2H4, DNAJB11, C8orf44, ETV6, OGDH,
SDF2, SRSF11, CCT6B, FAM149B1, MCEE, NUDT6, TOX4, STAM, GET3, KCTD5, VASP, TSPAN8, DNMBP, LIAS, PSMB1, TM4SF4, IFT56, WDPCP, FAM227B, RAB2B, SMU1, DNAJB4, GFM2, TMEM41B, RFXANK,
ACO2, TFIP11, FEM1A, OXNAD1, ALG2, CAB39L, GGA1, DDX41, GTPBP10, CDK13, EFTUD2, TLE4, AGR2, PCNX3, TUBD1, FAM187A, DDX21, FNTB, SLC25A36, ZNF581, ACOT8, HAUS6, ARHGAP32, ATG4C, HINT1,
MRM3, NFYC, PUM3, CLCN3, GIN1, GMPR2, H2BC13, FAM228B, DDX23, HNMT, IWS1, ZZZ3, ATAD2B, SEMA5A, BNIP1, DNAJC16, DPH3, PRR3, SCRN3, GORAB, PET100, CCT8, FBXO8, GIPC2, ANAPC10,
MICOS10, RPS13, NAGK, POLDIP2, DPM1, BRCA1, NUCKS1, ZNF580, DMAC2, GPAM, NSRP1, CD70, AIRIM, UBE4A, ETF1, FAU, TEFM, DMTF1, TMEM267, MRS2, BPGM, TSLIG3B, SF3B5, ENDOV, UBA5,
MCCC1, DTWD1, BCAS2, ECD, FEZ2, IDH3B, PIH1D2, TOMM7, ZSCAN30, POC5, HNRNPH1, GNL1, FANCM, TMEM39A, RPS6KB1, FAM222B, SLC25A11, ACP2, NSA2, CCDC163, ADGRF3, SMIM31, NIF3L1, QPCTL, STOML2,
ELOC, XPO1, AHR, NUFIP1, MMACHC, ALKBH3, YLPM1, SUGP1, MAPK6, LIN52, PDCD10, CYP4F12, AHCYL2, TP53, C9orf43, GARS1, H2BC15, AKAP13, KCTD16, NOL11, LCMT2, EIF3H, SEMA3C, SPSB3, SELENOF,
MEIS2, DCAF17, ARL1, IL23A, GPATCH3, GCDH, PSMC5, GPN3, UBC, SLC50A1, POLR3F, NEK2, TRIM5, CLDN12, EIF3F, HPS5, DHX16, CDKAL1, WRAP53, FAM135A, TAF6L, UQCC6, SUPT6H, HTD2, NAGPA,
ZFYVE26, SEC61B, STMN3, WDR36, ALDH6A1, ATP5MF-PTCD1, ZBTB35, PPWD1, GRWD1, MAP3K11, SF3B6, CCDC191, RSRC1, TPP1, MRPL11, XRCC5, REEP4, TMEM242, RBM28, DNTTIP2, SKIC8, ZNRD2, TIGD4, YAE1, RRP15,
NDUFAF2, EMG1, GTF2E1, EXOSC9, RABL3, PADI4, TBP, PIP5K1B, PFDN6, UBQLN1, RPTOR, HS2ST1, MAN2C1, MRPS11, SLC27A5, ARHGAP11B, MRPL51, SART1, NUP155, LAMA3, HELQ, ERH, ZNF12, FERMT2, HYCC2,
BET1, CASP8, ZNF408, RPS26, H2BC5, ELF1, SNAP23, WDR89, TTC1, HDAC6, BLOC1S1, EXOSC5, SHOC2, ZW10, NCOA7, UBN2, AFG2A, SELENOH, FAM216A, MCCC2, VMA12, CORO7, CDK12, ZC3H10, ANKRD17,
ING3, FUBP1, SLC35A5, EPS8, SH2B1, BRF2, SDR39U1, PEX13, VPS33A, NOL6, GTPBP8, CEP120, TYW2, NKAPD1, CDKL3, IFRD1, CWF19L2, PFAS, POC1B, PSMB7, TTC23, RPS27L, C5orf24, PPRC1, ING4,
COPS7A, SH3RF2, ZNF830, PPIL3, TSFM, RTEL1-TNFRSF6B, UQCC1, TRUB2, ZSCAN21, RBFOX2, NUDCD3, CDC14B, SLC31A1, DDX42, NAIF1, WDR77, GTSE1, FCRL4, GTF2H1, LNP1, WDR83, SEC24A, PAN2, MEF2C, MAGOHB,
CLASP1, LGALSL, NGDN, MAP3K7, KRIT1, EXD1, TBL1XR1, DENND4A, PIK3C3, H2AC11, WDR83OS, MRPL13, CWC25, LIN7C, PNO1, NDUFB6, ARL14, CNST, POLR1H, COMMD3, CENPK, ERAP2, KNTC1, RNF167, VPS4B,
SMARCAD1, DHDDS, XAB2, NOSTRIN, ZCRB1, TRMT1, GAR1, ZNF425, OAS1, CMSS1, ZNF687, RNF111, ZNF217, SMCR8, EHHADH, RNF145, LRRC40, BORCS8, DNAAF19, VPS33B, ILF2, EIF3K, MRPL46, GPNMB, BCKDHA,
MACC1, POLR3A, SUPT7L, CAMK2D, PACSIN2, CLTC, PIGT, ANKIB1, SUCO, DZANK1, POLR3B, RPRD1B, QTRT2, SRP54, SLC4A1AP, CELSR2, NDUFS3, CASP9, VTI1A, MAPDA, FASTKD4, MRPS35, ZNF181, PGCKA1, AASS,
ARMC8, FTSJ3, DNAJC2, RAB3GAP1, EFCAB7, SNRNP27, UQCC4, TFB2M, WDR82, DDIAS, TACO1, EIF1AD, SEC23B, ZNF106, ASB7, DNAJA3, PPP2CA, PRCP, VARS2, MPHOSPH10, COMMD4, MAU2, RBM15, MITD1, NSUN6,
TBC1D15, TARS2, SRSF1, GOLGA3, COPS4, NUBP2, GPALPP1, NEDD8-MDP1, MTBP, BABAM1, UFC1, COX7A2, SHISA5, CEP44, CSPP1, POLQ, HAX1, WDR46, ARFIP1, HMG20A, SEM1, SAP30BP, YIPF5, RECQL5, ZDHHC6,
RPL9, DNAJC19, TRIM4, FBXO45, DDX5, KDM5A, GLYCTK, XPO6, GTF2F2, HBB, SYF2, TTC32, PFDN1, IFTAP, BNIP2, TICRR, EMC4, ZRANB2, NUTM1, GPBP1, ZNF770, DHX29, GRN, PIWIL2, MIX23,
AP3S2, HAVCR2, RPL7L1, ACTR6, PURB, SLC39A9, CEP162, C1orf21, PTRH2, AIMP1, MYL12B, RPL14, TOB1, NFX1, SUGT1, SUPV3L1, LRRC28, ARHGAP1, PSMB2, TPRKB, FGF7, HAUS2, ZNF165, ICE2, USP53,
RBM22, VCPIP1, SRI, WDR53, BYSL, RBM25, ALDH1A2, CIRSR, OXA1L, ARL4A, TBCK, POLE3, GTF3C3, ZNF384, ATP5PB, ITGA7, SH2D3A, NXT2, COQ4, TOP3A, COX16, YJU2, RPL23, REV3L, TTI1,
ARID3B, CSNK1G1, MRPS22, KTI12, ESYT1, COPS5, PAIP2B, ABCE1, SCAMP3, PPIG, VMP1, TMX2, RIMOC1, GTPBP3, SLC35B1, ATG3, TBCCD1, ARFIP2, ELL3, NDUFB3, PNPT1, CLDN7, H2BC17, ITGB3BP, LAPTM4A,
MTOR, MOCS3, TTI2, PHB2, NOL8, ZNF17, FBXL9P, ZBTB37, ERCC8, TMEM183A, ADAP2, COXFA4, DLD, EED, RPL41, GUF1, MAP4K1, PUS10, TIMM22, PHB1, TMEM70, H2BC11, NUBPL, TDG, LRRC57,
MRPL35, CENPL, MTFR2, ZDHHC5, CCDC97, H3C1, ZNF19, ALKBH2, TAF2, WDR5B, CLPTM1, ZMAT2, TMIGD1, CLP1, EXO1, MED7, NCAPD2, EFCAB14, SCYL3, PNISR, KCNK1, CDK11A, POC1B-GALNT4, GCNT3, DDX19A,
PPIP5K2, HIBCH, XPNPEP1, DDX19B, MAP3K13, UTP23, ABCB8, TUT1, RPP14, VTA1, ELP3, C19orf53, KBTBD4, FASTKD2, TSLIG2, MRPL30, FARSB, BANF1, PPHLN1, C2CD2L, SDHD, ZNF213, LINS1, KCTD10, PHF5A,
LCMT1, PPP1R37, ATP5MG, SELENOP, LSM8, SPINK5, CDK17, SLC25A25, BBIP1, CWF19L1, CDK5RAP1, C12orf76, GEMIN2, DARS2, NEDD8, IPO11, CFAP410, HIBADH, USP3, MDH1B, MED20, PARK7, RAD51C, HACL1, MTMR4,
ARSK, RPLP1, SKIC3, RPL6, FANCD2, METTL3, BUB1B, TOMM40, KRR1, OS9, CCAR2, ZSWIM3, UTP3, RSRC2, TIMM10B, TRMO, RACK1, MED24, RBBP5, TMEM208, RALGAPB, GTF3C5, AAR2, ATG14, GLOD4,
BCAR3, MDH1, APTX, CHP1, CENPP, LEO1, RAD51AP1, DMXL2, RPIA, ZC3HC1, MSL2, PCDH12, FKBP15, RBM19, TIMM8B, GBF1, MRPS18C, CCDC47, DNAAF10, THADA, UBE3B, ERAL1, PEAK1, RTEL1, USP54,
MICOS10-NBL1, POLB, ARMC1, FUZ, WDR55, MUL1, PSMC2, FKBP3, MEF2B, SERPINI1, GOLGB1, H2BC9, YARS2, SAMTOR, ARIH1, FBXO38, BLZF1, ERCC5, METTL8
